# apoptosis: increased (cycloheximide)

Organism: Saccharomyces cerevisiae S288C
Source: Saccharomyces Genome Database phenotype annotations

Genes whose perturbation gives this phenotype (1):
- BMH1 (14-3-3 family protein BMH1): null, classical genetics, CHX-induced apoptotic stress; detected by staining with annexin V PMID:22785534

Parent terms: is a apoptosis: increased
